DOK
Homo sapiens, Harmonizome dataset COSMIC Cell Line Gene CNV Profiles

Set type: cell line
Association: gene-cell line associations by copy number variation of gene across cell lines
Measurement: copy number variation by microarray

High copy number (71):
MSMP, OR13J1, MIR4667, HINT2, GBA2, TPM2, CA9, TMEM8B, TESK1, SIT1, CREB3, SPAG8, TLN1, RGP1, RUSC2, FAM221B, NPR2, CD72, CIMIP2B, HRCT1, STOML2, DNAJB5, PHF24, FANCG, CCDC107,
RMRP, ATP8B5P, ARHGEF39, ATOSB, PIGO, VCP, SPATA31G1, FSCN1, RNF216-IT1, RNF216, FBXL18, MIR589, ACTB, PHKG1, CCT6A, NUPR2, SNORA15, PSPH, SUMF2, CHCHD2, ZNF713, NIPSNAP2, PER3P1, MRPS17, SEPTIN14,
SNORA22, VOPP1, SEC61G, LANCL2, EGFR-AS1, EGFR, UNC13B, TNRC18, RBAKDN, SLC29A4, RBAK, WIPI2, ZNF890P, MIR4656, RADIL, PAPOLB, AP5Z1, MMD2, FOXK1, RNF216P1, RBAK-RBAKDN

Low copy number (1):
BTNL3
